Organism: Homo sapiens
Source: ChEA3 tissue library, skin
Content: genes co-expressed with the factor in samples of this tissue

Co-expressed genes (300):
ZNF91, RP11-255H23.2, GK5, TTC39B, SRD5A1, GABRA4, SLC15A1, ADTRP, ELOVL4, PIK3C2G, CYP4F8, IQCJ, NEBL, MUC15, ATAD2B, PPM1L, ACSBG1, ADGRL3, SEC14L6, PDZK1, SLC46A3, ERV3-1, ARL5A, RORA, ZNF431,
ALDH5A1, NFIB, RETREG1, SGK2, BRI3BP, ENDOU, HYCC2, BAZ2B, PCF11, FAM135A, SPTLC3, SLCO4C1, NFIA, PLA2R1, CPEB4, GAN, CACNB4, L3MBTL4, TLCD4, ZNF43, PRXL2A, BCL11A, PALMD, CLIP1, TIAM1,
ATF7IP2, ZDHHC21, KMT2E, TET2, MAP3K1, ABLIM1, BNIP3P39, SMARCA2, ARAP2, HAO2, DSG1, OXR1, SELENOP, PPARGC1A, AFF1, AADACL3, TPRG1, THRSP, PDE6A, MOGAT1, CLPX, AFTPH, CYB5A, TMT1A, FAR2,
PANK1, ABHD5, VPS36, GSDMA, DLG2, MRTFB, ME1, UBN2, GRHL1, PDCD4, KLF8, EMP2, PCP4L1, PCMTD1, DSC3, FBXW7, DDHD1, ZC3H6, ZC3H11A, MBTD1, PLEKHA1, SLC16A7, ATF7IP, CREG1, PPM1B,
LRIG2, ATP7A, LRATD1, DGAT2L6, PLEKHG1, BCL11B, SPOPL, BRWD3, ACSL1, JMY, PNLDC1, HOOK3, ZNF254, ZNF280D, RELCH, ZNF681, LRRC8B, TAF1, CA6, UGT2A1, ZNF675, DOCK9, HEATR5B, ARFGEF1, ELOVL3,
TC2N, IQANK1, CLCN3, LY75, SHPRH, CXADR, IL20RA, ARID1B, PPARGC1B, ATP6V0A4, FGFR2, ZMAT1, RMND5A, CA13, ROS1, SNX13, RPL17P19, SVIL, BRWD1, CLINT1, SLC44A5, SDR42E1, RP11-504P24.3, HIPK1, ITM2B,
TF, ZNF273, MAP4K5, PM20D1, TMEM254, OTUD7A, AWAT2, MCTP2, TMEM106B, TRIM33, ZNF725P, FBXO9, DDI2, CPEB3, N4BP2L1, AWAT1, ZFP14, TET3, EMCN, KRT79, REST, ANKRD22, SCN7A, HOMER2, USP32P1,
PGAP1, CD1A, DICER1, ISOC1, PIK3C2B, TULP4, YTHDC2, CD1E, P2RY14, SIAH1, BARX2, CNTNAP3B, SLC16A10, NCOA2, AC104772.1, ZNF385D, AADACL2, CLK4, ZNRF2, MOGAT2, P2RY1, KIF21A, CCSER2, GRIP1, SH3BGRL2,
HIPK3, ZNF626, CNKSR3, CCDC172, CUL3, GRHL2, DEFB1, YTHDC1, CHI3L1, USP6NL, RNF149, PLA2G4D, NHLRC2, FAM13C, TMEM65, MFSD6, ZBTB43, VPS13B, UBE4B, PDZD2, EGR3, NIPAL1, CLK1, MPZL3, TMEM168,
HAL, SMIM14, MTHFD2L, MAF, GLCCI1, PANK3, GLB1L3, ALG13, LRRC1, RCOR3, NAB1, XRN1, CENPC, MBNL2, ATP10B, MARCHF1, AMY2B, DAAM1, CNOT6L, PRRG4, GGTA1P, EIF4E3, GATM, PXMP4, CFLAR,
REL, SH3BP2, GABPB2, FRK, ALDH2, AXIN2, RABGAP1L, ALOX15B, CLDN8, BPIFC, MPP7, SOAT1, TFAP2C, EXPH5, SMPDL3A, PTGER3, SLC22A3, PPP4R3A, BRAF, MAP3K2, ZNF711, TFDP2, IL33, MANSC1, ANKRD46,
VAV3, H3-3A, SPATA6L, ANKRD12, BCAP29, SLC28A3, ZNF292, CCDC186, HECA, SUCO, N4BP2L2, PPP1R2, CPEB2, DGAT2, FEM1B, ZNF736, RNPC3, ZNF107, ELOVL7, FBXO3, ZNF430, INTU, SPRY1, SLC35A3, FAM153B

Transcription factor: ZNF117 (zinc finger protein 117)
